tiam1
Homo sapiens, Harmonizome dataset GeneRIF Biological Term Annotations

T-cell lymphoma invasion and metastasis 1.  (NCBI Entrez Gene Database, 7074)

Set type: biological term
Association: gene-biological term associations from literature-supported statements describing functions of genes
Measurement: association by literature curation

Genes (28):
CADM1, CTTN, HGF, MET, CSNK1A1, ITGB2, CDKN1B, CGNL1, MAPK8IP3, CD44, ITGB1, MIR21, MIR141, DNM2, BTRC, SDC1, YWHAZ, AKT1, MTOR, RAC1, TIAM1, VAV2, CYSLTR1, MIR31, RPS6KB2,
ARHGEF7, ALOX5, CDH5
